IFNA17 (Homo sapiens): relations recorded in MSigDB transcription factor motif sets

IFNA17 has its expression controlled by FOXA2; FOXI1; FOXJ1; FOXJ2.